Gene set: 18281540-Table1b
Species: Homo sapiens
Database: Harmonizome dataset GeneSigDB Published Gene Signatures
Study: PMID:18281540
Link: http://genesigdb.org/genesigdb/signaturedetail.jsp?signatureId=18281540-Table1b
Set type: PubMedID
Association: gene-PubMedID associations by PubMedID of publication reporting gene signature
Measurement: association by data aggregation

Genes (18):
ADH1C, APOA1, BHMT, C6, C9, CCNH, CXCL2, CYP2E1, GZMB, IER2, MICAL3, PCK1, RPS9, SFXN1, SLC12A8, UBE4A, UGT2B7, ZFP36L1
